Organism: Mus musculus
Source: miEAA, NPInter precursor

microRNAs (3):
- mmu-mir-212
- mmu-mir-27a
- mmu-mir-27b

microRNA set: NONMMUG042680
